EIF3E
Homo sapiens, miEAA, NPInter mature

microRNAs (63):
- hsa-miR-103a-2-5p
- hsa-miR-10b-3p
- hsa-miR-1224-3p
- hsa-miR-1237-3p
- hsa-miR-124-3p
- hsa-miR-1248
- hsa-miR-1251-5p
- hsa-miR-1264
- hsa-miR-1271-5p
- hsa-miR-1289
- hsa-miR-1299
- hsa-miR-1305
- hsa-miR-143-3p
- hsa-miR-145-3p
- hsa-miR-155-3p
- hsa-miR-15b-3p
- hsa-miR-182-3p
- hsa-miR-188-3p
- hsa-miR-195-3p
- hsa-miR-204-3p
- hsa-miR-205-3p
- hsa-miR-20a-3p
- hsa-miR-20b-3p
- hsa-miR-22-3p
- hsa-miR-221-3p
- hsa-miR-30a-3p
- hsa-miR-30d-3p
- hsa-miR-30e-3p
- hsa-miR-3126-3p
- hsa-miR-3182
- hsa-miR-3198
- hsa-miR-32-3p
- hsa-miR-3200-3p
- hsa-miR-324-3p
- hsa-miR-33a-3p
- hsa-miR-33b-3p
- hsa-miR-422a
- hsa-miR-425-5p
- hsa-miR-4254
- hsa-miR-4263
- hsa-miR-4282
- hsa-miR-4294
- hsa-miR-4309
- hsa-miR-431-3p
- hsa-miR-4327
- hsa-miR-4770
- hsa-miR-501-3p
- hsa-miR-502-5p
- hsa-miR-513a-3p
- hsa-miR-516b-3p
- hsa-miR-518c-3p
- hsa-miR-551b-3p
- hsa-miR-576-3p
- hsa-miR-586
- hsa-miR-593-3p
- hsa-miR-607
- hsa-miR-6088
- hsa-miR-622
- hsa-miR-643
- hsa-miR-6866-3p
- hsa-miR-876-3p
- hsa-miR-924
- hsa-miR-96-3p
